MRPL36 (Saccharomyces cerevisiae): relations recorded in curated interaction databases

MRPL36 interacts with CCR4 (BioGRID) [PMID 29158339]; COX11 (BioGRID) [PMID 15776235]; GPT2 (IntAct) [PMID 16429126]; MRM1 (IntAct) [PMID 16429126]; MRPL1 (IntAct) [PMID 16429126]; MRPL10 (IntAct/BioGRID) [PMID 11805826, 16429126, 24675956]; MRPL13 (IntAct) [PMID 16429126, 24675956]; MRPL15 (IntAct) [PMID 16429126, 24675956]; MRPL16 (IntAct) [PMID 16429126, 24675956]; MRPL17 (IntAct) [PMID 16429126, 24675956]; MRPL20 (IntAct) [PMID 16429126, 24675956]; MRPL22 (IntAct) [PMID 16429126, 24675956]; MRPL23 (IntAct) [PMID 16429126, 24675956]; MRPL24 (IntAct) [PMID 16429126, 24675956]; MRPL27 (IntAct) [PMID 16429126, 24675956]; MRPL28 (IntAct) [PMID 16429126, 24675956]; MRPL3 (IntAct) [PMID 16429126, 24675956]; MRPL32 (IntAct) [PMID 24675956]; MRPL33 (IntAct) [PMID 24675956]; MRPL35 (IntAct) [PMID 16429126, 24675956]; MRPL38 (IntAct) [PMID 24675956]; MRPL39 (IntAct) [PMID 16429126, 24675956]; MRPL4 (IntAct) [PMID 16429126, 24675956]; MRPL40 (IntAct) [PMID 21779004, 24675956]; MRPL44 (IntAct) [PMID 16429126].
MRPL36 interacts with MRPL49 (IntAct) [PMID 24675956]; MRPL50 (IntAct) [PMID 24675956]; MRPL51 (IntAct) [PMID 16429126, 24675956]; MRPL9 (IntAct/BioGRID) [PMID 11805826, 16429126, 24675956]; MSS51 (BioGRID) [PMID 19858289]; NAB2 (BioGRID) [PMID 19840948]; SHQ1 (IntAct) [PMID 16429126]; UTP20 (IntAct) [PMID 16429126]; ZPR1 (IntAct/BioGRID) [PMID 18719252].
MRPL36 is in a complex with MRPL1 (IntAct) [PMID 14681455, 25609543, 28154081]; MRPL10 (IntAct) [PMID 14681455, 25609543, 28154081]; MRPL11 (IntAct) [PMID 14681455, 25609543, 28154081]; MRPL13 (IntAct) [PMID 14681455, 25609543, 28154081]; MRPL15 (IntAct) [PMID 14681455, 25609543, 28154081]; MRPL16 (IntAct) [PMID 14681455, 25609543, 28154081]; MRPL17 (IntAct) [PMID 14681455, 25609543, 28154081]; MRPL19 (IntAct) [PMID 14681455, 25609543, 28154081]; MRPL20 (IntAct) [PMID 14681455, 25609543, 28154081]; MRPL22 (IntAct) [PMID 14681455, 25609543, 28154081]; MRPL23 (IntAct) [PMID 14681455, 25609543, 28154081]; MRPL24 (IntAct) [PMID 14681455, 25609543, 28154081]; MRPL27 (IntAct) [PMID 14681455, 25609543, 28154081]; MRPL28 (IntAct) [PMID 14681455, 25609543, 28154081]; MRPL3 (IntAct) [PMID 14681455, 25609543, 28154081]; MRPL32 (IntAct) [PMID 14681455, 25609543, 28154081]; MRPL33 (IntAct) [PMID 14681455, 25609543, 28154081]; MRPL35 (IntAct) [PMID 14681455, 25609543, 28154081]; MRPL37 (IntAct) [PMID 14681455, 25609543, 28154081]; MRPL38 (IntAct) [PMID 14681455, 25609543, 28154081]; MRPL39 (IntAct) [PMID 14681455, 25609543, 28154081]; MRPL4 (IntAct) [PMID 14681455, 25609543, 28154081]; MRPL40 (IntAct) [PMID 14681455, 25609543, 28154081]; MRPL44 (IntAct) [PMID 14681455, 25609543, 28154081]; MRPL49 (IntAct) [PMID 14681455, 25609543, 28154081].
MRPL36 is in a complex with MRPL50 (IntAct) [PMID 14681455, 25609543, 28154081]; MRPL51 (IntAct) [PMID 14681455, 25609543, 28154081]; MRPL9 (IntAct) [PMID 14681455, 25609543, 28154081].